Organism: Homo sapiens
Source: ChEA3, GTEx co-expression library
Content: the 300 genes whose expression follows the factor's most closely across GTEx samples

Co-expressed genes (300):
SMNDC1, PRPF18, CCDC59, ZNF383, MCPH1, ATF1, ALKBH1, CWC22, RIOK2, CEBPZ, PYROXD1, YTHDF3, SPTY2D1, ZNF654, DDX59, SRFBP1, RBM7, THAP1, KRR1, ZNF805, SLC30A6, CRNKL1, ZCCHC10, TYW2, STAG1,
C18orf21, SPRTN, SMG1P5, RSL1D1, WAPL, TGS1, PPM1D, SNW1, RBM27, PCGF6, ZNF79, DNTTIP2, HAPSTR1, ZNF143, ZSCAN21, RPAP3, MMADHC, ABRAXAS2, ZCCHC4, ZBTB2, ABHD13, RIOK1, ZBTB6, ADPRM, ZNF264,
PHF5A, CDKAL1, INTS12, NOL11, STYX, EXOC8, NUP153, ESCO1, AP4E1, UTP23, NUFIP1, RPF1, NSMCE2, ABRAXAS1, NOL10, MED13, HAT1, LSM12, RRP15, ZNF778, DPM1, PGGT1B, TANK, NEDD1, KANSL2,
GNL3L, WDR43, WDR70, DYM, NR2C2, YME1L1, MCMBP, MED6, GABPB1, FASTKD2, CCDC174, RAMAC, CCNT1, CDV3, POLR3D, CHUK, USP39, SLC7A6OS, UTP15, CDC5L, SCAF11, BRF2, RPF2, ZNF669, NHEJ1,
MEMO1, NOP14, PLAA, LYSMD3, ZNF526, NOM1, EIF2S1, GMEB1, ANAPC10, GPN3, GTPBP8, ZNF485, PUS3, IGF2R, LIPT1, KLHL28, TTI2, COA7, PATL1, NFATC3, DHX29, NME6, POLR1F, TTC27, UBIAD1,
KBTBD4, RPS6KB1, CDC73, ZC3H10, TIMM9, SH3GLB1, TBK1, SHQ1, UTP14A, NIFK, METTL25, NAA50, WDR89, ALKBH8, TNPO3, RINT1, FHIP2A, NAA15, TRMT6, RBM15, MAK16, PCBP1, TIPRL, AFG2B, TIMM23B,
TRAPPC2B, LTN1, RRN3, FNIP1, ZNF597, RAF1, RIC1, WDCP, CBLL1, FAM114A2, CSTF1, BLOC1S5, SMG1P3, POLR3C, ZNF619, LACTB, CDC26, MED1, SMCR8, NAF1, TSR1, COPS2, SPPL2A, TOPORS, USP38,
VCPIP1, BFAR, KPNA1, BYSL, MTREX, TBC1D23, RNF2, SMG1P6, OXSR1, VRK2, LLPH, CLP1, TTC33, ZBTB11, PRMT5, ALG11, ZNF765, DEDD, LTV1, PTCD1, NKAP, SHOC2, MARCHF7, KLHL27, TMEM11,
MED30, RAD23B, BACH1, FYTTD1, SEC24B, GNL2, BNIP2, TTF1, SAAL1, RFESD, ZNF557, KLHL8, TRIAP1, TBCCD1, MRPL9, ZNF800, PIGBOS1, RNASEH1, HELQ, ZNF35, RNF111, ZNF322, C1D, PPP6C, YARS2,
CYREN, THAP6, FAM133B, BUD13, SMAP1, CPSF2, MAD2L1BP, TYW1, RSBN1, ABCB10, RRS1, MRM3, HUS1, WTAP, XRN2, ALKBH3, WDR3, ZW10, GTF2H2C, CYP20A1, ZNF155, WDR74, PEX13, WDR36, METTL22,
WHAMM, ZNF407, TRMT10C, SGSM2, ZNF180, TANGO6, PINX1, TWNK, ZPR1, URB2, SNIP1, SMN1, ZBTB35, HMGXB4, KARS1, TATDN1, ABR, DNAJC2, PRKAR2A, TBC1D15, PHF20, PPP3CC, TMEM185B, ZNF845, ADSL,
BLOC1S4, ZBTB24, UBE4A, NT5C3A, ZNF84, DCAKD, EIF3C, ZMYM5, SERPINE3, NUP54, ZNF670-ZNF695, RNF169, GPN1, UPF2, MED7, AFG2A, KPNA4, AIRIM, ISY1, GEMIN2, APOOL, UFD1, ASNSD1, RMP64, UTP4

Transcription factor: MYNN (myoneurin)
